GO term: sodium:iodide symporter activity
Species: Macaca mulatta
Database: Gene Ontology annotations
Description: Enables the transfer of a solute or solutes from one side of a membrane to the other according to the reaction: iodide(out) + Na+(out) = iodide(in) + Na+(in).
Identifier: GO:0008507
Synonyms: sodium/iodide symporter activity
Parent terms: is a iodide transmembrane transporter activity; is a monoatomic anion:sodium symporter activity
Aspect: molecular function
Evidence codes: IBA biological aspect of ancestor; IEA electronic annotation

Genes annotated directly (1):
- SLC5A5 (solute carrier family 5 member 5): enables, IBA; IEA
